Organism: Mus musculus
Source: Gene Ontology annotations
Aspect: biological process
Evidence codes: IBA biological aspect of ancestor; IEA electronic annotation; IMP mutant phenotype; ISO sequence orthology; ISS sequence or structural similarity; TAS traceable author statement

Genes annotated directly (10):
- Hand1 (heart and neural crest derivatives expressed 1): acts upstream of or within, IMP PMID:11076684
- T (brachyury, T-box transcription factor T): acts upstream of or within, IMP PMID:10349618
- Dand5 (DAN domain family member 5, BMP antagonist): involved in, IMP PMID:15466485; IBA
- Cited2 (Cbp/p300-interacting transactivator, with Glu/Asp-rich carboxy-terminal domain, 2): acts upstream of or within, IMP PMID:15750185
- Mmp21 (matrix metallopeptidase 21): involved in, IMP PMID:26437028; ISS
- Rbpj (recombination signal binding protein for immunoglobulin kappa J region): involved in, TAS PMID:15466160
- Cer1 (cerberus 1, DAN family BMP antagonist): involved in, IBA
- Hand2 (heart and neural crest derivatives expressed 2): acts upstream of or within, IMP PMID:9576835
- Odad3 (outer dynein arm docking complex subunit 3): acts upstream of or within, IMP PMID:25192045
- Megf8 (multiple EGF-like-domains 8): acts upstream of or within, IMP PMID:18043505 | involved in, IEA; ISO

Further genes annotated to more specific terms (60):
Ift57, Eng, Ift52, Cfc1, Kdm2a, Dvl2, Dnaaf19, Kif3a, Ift38, Noto, Arl13b, Lrp6, Ihh, Aldh1a2, Smo, Lbx1, Tbx20, Mib1, Mesp1, C2cd3, Smad3, Srf, Zic3, Sufu, Notch1,
Setdb2, Dnaaf1, Mical2, Dvl1, Ccdc40, Gja1, Stil, Dll1, Fgf8, Nodal, Wnt5a, Mef2c, Aplnr, Notch2, Psen1, Ccdc39, Tbx2, Nkx2-5, Nphp3, Tbx3, Asb2, Pkd2, Ovol2, Tmed2, Wnt3a,
Sox17, Gata4, Tgfbr2, Foxh1, Ift172, Foxn4, Folr1, Vangl2, Hif1a, Shh

GO term: determination of heart left/right asymmetry
Determination of the asymmetric location of the heart with respect to the left and right halves of the organism.
Identifier: GO:0061371
Synonyms: determination of cardiac left/right asymmetry
Parent terms: is a determination of left/right symmetry; part of heart development
Child terms with annotated genes: heart looping (64)
